Organism: Homo sapiens
Source: Gene Ontology annotations
Aspect: biological process
Evidence codes: IEA electronic annotation; IMP mutant phenotype

Genes annotated directly (2):
- ACTN1 (actinin alpha 1): involved in, IMP PMID:23434115; IMP PMID:24069336
- BAP1 (BRCA1 associated deubiquitinase 1): involved in, IEA

Further genes annotated to more specific terms (16):
- CASP3 (caspase 3)
- CASP9 (caspase 9)
- CIB1 (calcium and integrin binding 1)
- CLEC1B (C-type lectin domain family 1 member B)
- GATA1 (GATA binding protein 1)
- MEF2C (myocyte enhancer factor 2C)
- MPIG6B
- MPL (MPL proto-oncogene, thrombopoietin receptor)
- MYH9 (myosin heavy chain 9)
- NBEAL2 (neurobeachin like 2)
- PTPRJ (protein tyrosine phosphatase receptor type J)
- TPM4 (tropomyosin 4)
- TUBB1 (tubulin beta 1 class VI)
- VPS33A (VPS33A core subunit of CORVET and HOPS complexes)
- WDR1 (WD repeat domain 1)
- ZFPM1 (zinc finger protein, FOG family member 1)

GO term: platelet morphogenesis
Generation and organization of a platelet, a non-nucleated disk-shaped cell formed by extrusion from megakaryocytes, found in the blood of all mammals, and mainly involved in blood coagulation.
Identifier: GO:0036344
Parent terms: is a cell morphogenesis
Child terms with annotated genes: platelet formation (17)
